# DG(22:4n6/0:0/22:5n6)

Organism: Homo sapiens
Source: Harmonizome dataset HMDB Metabolites of Enzymes
Set type: metabolite
Association: protein-metabolite associations by manual literature curation
Measurement: association by literature curation

Genes (108):
ARHGEF2 SLC27A1 VAV2 MOGAT2 PLCB2 PLCH1 PLPP2 PRKD1 PLCD1 LPL PNLIP DGKK GAL3ST1 DGKB MOGAT3 PNLIPRP1 PLCZ1 PNPLA2 RASGRP4 PRKCH AKAP13 PRKCB DAGLA PLPP1 RASSF1
PNPLA3 PLEKHM1 PLCB4 PRKCE MOGAT1 DGKI DGKA PLCB1 PCYT1A LIPF TRPC6 PNLIPRP2 PRKCA BRAF UNC13C LIPG CDC42BPG ARHGAP45 TRPC3 RAPGEF2 PLEKHM3 SGMS2 CDC42BPA DGAT1 ARHGAP29
CDIPT PRKCG DAGLB PLCD3 GMIP PRKCZ PLCE1 AWAT1 PITPNM1 ROCK1 DGKG PLCG1 PRKCI DGKQ PRKCQ PRKD2 AWAT2 ROCK2 PLPP3 DGAT2 RASGRP1 CDS1 DGKE DGAT2L6 SGMS1
DEF8 LIPE KSR2 PRKCD RASGRP2 KSR1 STAC3 MYO9B TNS2 ARHGEF28 DGKH DGKD LIPC PLCB3 RAF1 PNLIPRP3 PRKD3 PLCG2 CIT CHPT1 CDC42BPB CDS2 CEL PLCH2 UNC13A
PGS1 AGK PNPLA4 TRPC7 UNC13B ARAF PLCD4 VAV3

Link: http://www.hmdb.ca/metabolites/HMDB56352
